FlhDC-1 iModulon
Escherichia coli K-12 MG1655, iModulonDB, dataset modulome

Regulator: FlhDC
Function: Flagellum biosynthesis and export
Category: Extracellular Structures
Overlap with the known regulon: precision 50%, recall 44%
Method: independent component analysis of an RNA expression compendium
Expression variance explained: 0.14%

Member genes:
- csgC (b1043): inhibitor of CsgA amyloid formation [Cell wall/membrane/envelope biogenesis]
- ymdA (b1044): uncharacterized protein YmdA
- ymdB (b1045): 2'-O-acetyl-ADP-ribose deacetylase, regulator of RNase III activity [Function unknown]
- flgB (b1073): flagellar basal-body rod protein FlgB [Cell motility]
- flgC (b1074): flagellar basal-body rod protein FlgC [Cell motility]
- flgD (b1075): flagellar biosynthesis, initiation of hook assembly [Cell motility]
- flgE (b1076): flagellar hook protein FlgE [Cell motility]
- flgJ (b1081): putative peptidoglycan hydrolase FlgJ [Cell wall/membrane/envelope biogenesis]
- ycgR (b1194): flagellar brake protein YcgR [Cell wall/membrane/envelope biogenesis]
- flxA (b1566): Qin prophage; protein FlxA
- ves (b1742): HutD family protein Ves [Function unknown]
- ynjH (b1760): DUF1496 domain-containing protein YnjH [Function unknown]
- flhE (b1878): flagellar protein [Cell motility]
- flhA (b1879): flagellar biosynthesis protein FlhA [Cell motility]
- flhB (b1880): flagellar biosynthesis protein FlhB [Cell motility]
- tar (b1886): methyl-accepting chemotaxis protein Tar [Cell motility]
- motA (b1890): motility protein A [Cell motility]
- yecR (b1904): lipoprotein YecR [Function unknown]
- ftnA (b1905): ferritin iron storage protein [Inorganic ion transport and metabolism]
- tcyJ (b1920): cystine ABC transporter periplasmic binding protein [Amino acid transport and metabolism]
- fliA (b1922): RNA polymerase, sigma 28 (sigma F) factor [Transcription]
- fliC (b1923): flagellar filament structural protein [Cell motility]
- fliS (b1925): flagellar biosynthesis protein FliS [Cell motility]
- fliT (b1926): flagellar biosynthesis protein FliT [Transcription]
- amyA (b1927): alpha-amylase [Carbohydrate transport and metabolism]
- fliE (b1937): flagellar basal-body protein FliE [Cell motility]
- fliP (b1948): flagellar biosynthesis protein FliP [Cell motility]
- fliQ (b1949): flagellar biosynthesis protein FliQ [Cell motility]
- fliR (b1950): flagellar biosynthesis protein FliR [Cell motility]
- rcsA (b1951): DNA-binding transcriptional activator RcsA [Transcription]
- aer (b3072): aerotaxis sensor receptor, flavoprotein [Signal transduction mechanisms]
- gadX (b3516): DNA-binding transcriptional dual regulator GadX [Transcription]
- yhjG (b3524): AsmA family protein YhjG [Cell wall/membrane/envelope biogenesis]
- yedN (b4495): putative type III secreted effector, N-terminal fragment [Function unknown]
